Mycobacterium leprae Br4923: curated Gene Ontology annotations
Source: UniProt-GOA
Evidence codes: ISS sequence or structural similarity

protein homodimerization activity (molecular function, GO:0042803)
- pheA (Prephenate dehydratase): enables, ISS
